CA46
Homo sapiens, Harmonizome dataset CCLE Cell Line Gene CNV Profiles

Set type: cell line
Association: gene-cell line associations by copy number variation of gene across cell lines
Measurement: copy number variation by microarray

High copy number (225):
CCL26, CCL24, GPC6-AS2, ABCC4, GPC5-AS1, GPR180, TGDS, DCT, CLDN10-AS1, UGGT2, SOX21, CLDN10, DZIP1, DNAJC3, MIR4651, RHBDD2, SNORA14A, TMEM120A, POR, MDH2, STYXL1, FDPSP2, DTX2, HIP1, HSF2BP,
SRRM3, HSPB1, YWHAG, SSC4D, ZP3, TRIM74, STAG3L1, TRIM73, SPDYE5, NSUN5P1, POM121C, PMS2P3, HSPA6, FCGR3A, GPC5, POMZP3, FAM86HP, FCGR2A, MIR20A, MIR92A1, MIR17, MIR17HG, MIR18A, MIR19B1, MIR19A,
LINC00379, YY1AP1, FGL2, RNASE4, CCDC146, GSAP, ADAMTSL3, MTF2, HSPA7, APTR, RSBN1L, PTPN12, DHTKD1, FCGR2C, TMEM60, PHTF2, FCGR3B, RPL13AP17, CES1, DTX2P1-UPK3BP1-PMS2P11, GNAT3, RNY4, GPC6, EYA3, PMS2P9,
SEMA3C, MAGI2-AS3, FCGR2B, HGF, CFAP276, SCARNA2, GNAI1, LOC100133091, LOC100134317, ELAPOR1, MAGI2-AS2, LINC00550, ATXN8OS, CD36, PCDH20, PCDH9-AS2, PCDH9-AS3, SPDYE3, PMS2P1, DIAPH3-AS1, DIAPH3-AS2, DIAPH3, LINC00348, GPC2, PVRIG,
COPS6, CASTOR3P, LAMTOR4, CNPY4, GAL3ST4, STAG3, MBLAC1, MIR4658, TRAPPC14, TAF6, AP4M1, MCM7, MIR25, MIR106B, MIR93, TDRD3, MIR3169, LINC00665, ZKSCAN1, ZSCAN21, ZNF3, AZGP1P1, AZGP1, MGC72080, THOC3,
PCLO, ATP5MF, CPSF4, DLG2, KLHL1, ASNS, ATP5MF-PTCD1, BUD31, PTCD1, TRIM4, GJC3, OR2AE1, MIR5692C2, CYP3A43, CYP3A4, SEMA3A, SEMA3E, ZKSCAN5, ZNF394, ZNF789, BHLHA15, LMTK2, ESPNP, NPTX2, PDAP1,
ZSCAN25, TMEM225B, CYP3A5, CYP3A7, CYP3A7-CYP3A51P, ZNF655, ZBED8L, NSUN5P2, POM121, CACNA2D1, BRI3, TECPR1, ARPC1A, ARPC1B, STAG3L3, NCF1B, MIR3609, TMEM130, NOTCH1, SEMA3D, GRM3, ELAPOR2, GTPBP10, MYH16, KPNA7,
MIR3665, ACOD1, BTF3P11, CLDN12, SCEL, DACH1, TEX47, UCHL3, TRIM50, LINC00446, GTF2IRD2P1, NSUN5, TMEM243, BAIAP2L1, DMTF1, TP53TG1, LINC00347, LINC00381, FBXL3, CLN5, KCTD12, SRI, OR7E156P, STEAP1, DPY19L2P4,
CTAGE11P, STEAP4, SMURF1, SLAIN1, MIR5692A1, LMO7DN, CROT, CFAP69, MYCBP2-AS1, MYCBP2, RUNDC3B, FZD1, LINC00331, POU4F1, TRRAP, SLC25A40, STEAP2, EDNRB, MZT1, ABCB4, CDK14, OBI1, LMO7, SLITRK1, HLA-DQB1

Low copy number (303):
TPP2, ZNF567, MYSM1, XG, DEF6, ZNF76, FANCE, RPL10A, CLPSL2, TEAD3, LHFPL5, SRPK1, SLC26A8, MAPK13, MAPK14, SCUBE3, CLPS, CLPSL1, BRPF3, STK38, PPIL1, CMTR1, CCDC167, PIM1, RNF8,
CDKN1A, RAB44, SRSF3, MLN, LEMD2, LINC01016, BAK1, UQCC2, MIR1275, GGNBP1, LINC00336, TCP11, SPDEF, SMIM29, HMGA1, PACSIN1, SNRPC, RPS10, RPS10-NUDT3, NUDT3, TAF11, BLTP3A, TLN2, GTF2I, ETV7,
GTF2IRD2, NCF1, KCNIP4, PXT1, ITPR3, SAYSD1, MRPS18A, RSPH9, GTPBP2, MAD2L1BP, VEGFA, POLH, SLC22A7, CRIP3, TTBK1, ZNF318, DNPH1, XPO5, POLR1C, YIPF3, LINC03040, LRRC73, DLK2, TJAP1, SRF,
PTK7, KLC4, PTCRA, GNMT, MEA1, KLHDC3, CUL7, RRP36, CNPY3, PPP2R5D, PEX6, MRPL2, RPL7L1, BICRAL, PEX39, ATP6V0CP3, TBCC, MRPS10, TAF8, GUCA1B, NCR2, MIR4641, PGC, TOMM6, PRICKLE4,
FRS3, BYSL, MED20, MIR5690, ARMC12, PPARD, TULP1, TDRG1, TSPO2, OARD1, APOBEC2, TREM2, TREML1, TREML4, TREML3P, TREM1, TREML5P, TREML2, KCNK16, UBR2, NFYA, TBC1D22B, C6orf89, TMEM217, ATP9A,
MIR3925, ILRUN, LILRB3, USP49, UNC5CL, GRM4, OPHN1, DPYSL4, ANKS1A, CUL9, PRPH2, GUCA1A, C6orf132, TMEM163, FOXP4, TFEB, MOCS1, LINC00951, GLO1, KCNK17, LOC100131047, KCNK5, BNIP5, MDGA1, LILRA6,
LCMT1, CDS2, LINC01512, CCND3, KIF6, ZFAND3, PI16, MTCH1, MIR4462, ADCY10P1, DNAH8, METTL21C, MIR548AS, BIVM-ERCC5, ERCC5, TEX30, TRERF1, PNPLA1, EXD3, HLA-DRB5, ZNF14, TMC1, SCAP, LINC00578, ARL17A,
NSFP1, LINC00460, FGD2, LRTM3, METTL21EP, BIVM, POGLUT2, ABCC10, SLC10A2, PSG4, EFNB2, NF1P2, LIG4, LOC284344, MYO16-AS1, OXGR1, LINC00359, GLP1R, ARGLU1-DT, IRS2, ARGLU1, DAZ2, RAP2A, KCTD20, SSH2,
MIR2681, ABHD13, IPO5, MBNL2, LINC00443, DAAM2, PCCA-AS1, MIR4306, MIR4705, TNFSF13B, POTEG, ING1, NAXD, IL1RAPL2, LINC00343, PRECSIT, ANKRD10, TEX29, TMTC4, CPNE5, FGF14-AS2, CARS2, COL4A2-AS1, ZIC2, ZIC5,
FKSG29, MIR623, RNF113B, FGF14-IT1, TM9SF2, ARHGAP10, LOC440600, LNX1-AS2, UBAC2-AS1, MIR3170, SLC15A1, CES1P1, GPR183, GPR18, BTBD9, VRK1, HS6ST3, UBAC2, PRSS3P2, GGACT, LOC285847, FKBP5, STK24, PCCA, SOX1,
ARHGEF7, ITGBL1, TUBGCP3, DOCK9, MDFI, RAB20, SPACA7, IP6K3, SESTD1, MCF2L-AS1, SPNS3, ATP11AUN, F10, F7, LRFN2, HLA-DRB6, PROZ, LAMP1, CUL4A, ADPRHL1, STARD4-AS1, PCID2, TULP4, GRTP1, DCUN1D2,
RNU6-53P, LINC00552, SWINGN, GAS6-DT, CDC16, UPF3A, DELEC1, GRK1, ATP4B, DAOA, GAS6-AS1, GAS6, DAOA-AS1, TMEM255B, MYO16, CHAMP1, CCDC144BP, SLC9D1, FAM106A, COL4A1, RASA3, CLYBL, FGF14, NALCN-AS1, SMOC2,
ATP11A, MTHFD1L, TFEC
